Organism: Homo sapiens
Source: Harmonizome dataset GeneRIF Biological Term Annotations
Set type: biological term
Association: gene-biological term associations from literature-supported statements describing functions of genes
Measurement: association by literature curation

Genes (22):
CDKN2A, CHGA, DRD2, EPAS1, ERBB2, FH, GATA3, HIF1A, IDH1, IDH2, ISCU, MAX, MIR210, PRDM2, RET, SDHA, SDHB, SDHC, SDHD, SST, TERT, VHL

Gene list: paragangliomas
